GO term: ergosterol metabolic process
Species: Saccharomyces cerevisiae S288C
Database: Gene Ontology annotations
Description: The chemical reactions and pathways involving ergosterol, (22E)-ergosta-5,7,22-trien-3-beta-ol, a sterol found in ergot, yeast and moulds. It is the most important of the D provitamins and is converted to vitamin D2 on irradiation with UV light.
Identifier: GO:0008204
Synonyms: ergosterol metabolism
Parent terms: is a sterol metabolic process; is a secondary alcohol metabolic process
Child terms with annotated genes: ergosterol biosynthetic process (28)
Aspect: biological process
Evidence codes: IBA biological aspect of ancestor; IEA electronic annotation; IGI genetic interaction; IMP mutant phenotype

Genes annotated directly (5):
- ARE1 (sterol acyltransferase): involved in, IBA
- ARE2 (sterol acyltransferase): involved in, IGI with ARE1 PMID:10672016; IMP PMID:10672016; IBA
- CAB1 (pantothenate kinase): involved in, IMP PMID:31409644
- ERG1 (squalene monooxygenase): involved in, IEA
- GRE2 (methylglyoxal reductase (NADPH-dependent) GRE2): involved in, IGI with ERG11 PMID:16598690; IGI with HMG2 PMID:16598690; IGI with HMG1 PMID:16598690; IGI with ERG2 PMID:16598690; 2 more

Further genes annotated to more specific terms (27):
- AIM33 (cytochrome-b5 reductase)
- ERG10 (acetyl-CoA C-acetyltransferase)
- ERG11 (sterol 14-demethylase)
- ERG12 (mevalonate kinase)
- ERG13 (hydroxymethylglutaryl-CoA synthase)
- ERG2 (C-8 sterol isomerase ERG2)
- ERG20 (bifunctional (2E,6E)-farnesyl diphosphate synthase/dimethylallyltranstransferase)
- ERG24 (delta(14)-sterol reductase)
- ERG25 (methylsterol monooxygenase)
- ERG26 (sterol-4-alpha-carboxylate 3-dehydrogenase (decarboxylating))
- ERG27 (3-keto-steroid reductase)
- ERG28 (Erg28p)
- ERG29 (Erg29p)
- ERG3 (C-5 sterol desaturase)
- ERG4 (delta(24(24(1)))-sterol reductase)
- ERG5 (C-22 sterol desaturase)
- ERG6 (sterol 24-C-methyltransferase)
- ERG7 (lanosterol synthase ERG7)
- ERG8 (phosphomevalonate kinase)
- ERG9 (bifunctional farnesyl-diphosphate farnesyltransferase/squalene synthase)
- HMG1 (hydroxymethylglutaryl-CoA reductase (NADPH) HMG1)
- HMG2 (hydroxymethylglutaryl-CoA reductase (NADPH) HMG2)
- IDI1 (isopentenyl-diphosphate delta-isomerase IDI1)
- MCR1 (cytochrome-b5 reductase)
- MVD1 (diphosphomevalonate decarboxylase MVD1)
- NCP1 (NADPH--hemoprotein reductase)
- PGA3 (cytochrome-b5 reductase)
